# cell-matrix adhesion

Organism: Homo sapiens
Source: miEAA, miRPathDB GO Biological process mature

microRNAs (37):
hsa-miR-1-3p, hsa-miR-124-3p, hsa-miR-125a-5p, hsa-miR-126-3p, hsa-miR-133b, hsa-miR-135a-5p, hsa-miR-143-3p, hsa-miR-144-5p, hsa-miR-145-5p, hsa-miR-146a-5p, hsa-miR-155-5p, hsa-miR-16-1-3p, hsa-miR-182-5p, hsa-miR-199a-3p, hsa-miR-199a-5p, hsa-miR-200a-3p, hsa-miR-200b-3p, hsa-miR-200c-3p, hsa-miR-203a-3p, hsa-miR-205-5p, hsa-miR-206, hsa-miR-21-5p, hsa-miR-214-3p, hsa-miR-27a-5p, hsa-miR-296-5p,
hsa-miR-29a-3p, hsa-miR-29b-3p, hsa-miR-29c-3p, hsa-miR-31-5p, hsa-miR-34a-3p, hsa-miR-34b-5p, hsa-miR-429, hsa-miR-451a, hsa-miR-494-3p, hsa-miR-6132, hsa-miR-6836-5p, hsa-miR-9-5p
